Compound: BETULIN
Species: Homo sapiens
Database: Probes & Drugs

Targets (6):
- ENTPD1 (ectonucleoside triphosphate diphosphohydrolase 1): biochemical pActivity 4.3
- NT5E (5'-nucleotidase ecto): biochemical pActivity 4.64
- PTPN1 (protein tyrosine phosphatase non-receptor type 1): biochemical pActivity 5.52
- PYGM (glycogen phosphorylase, muscle associated): inhibitor; biochemical pActivity 4.77
- RELA (RELA proto-oncogene, NF-kB subunit): biochemical pActivity 5.06
- TOP2A (DNA topoisomerase II alpha): biochemical pActivity 4.41
